# WAY-621512

Organism: Homo sapiens
Source: Probes & Drugs

Targets (6):
- FTL (ferritin light chain): biochemical pActivity 4.9
- HPGD (15-hydroxyprostaglandin dehydrogenase): biochemical pActivity 4.55
- KDM4E (lysine demethylase 4E): biochemical pActivity 4.6
- KMT2A (lysine methyltransferase 2A): biochemical pActivity 4.4
- MEN1 (menin 1): biochemical pActivity 4.4
- XBP1 (X-box binding protein 1): biochemical pActivity 5.0
